# GABA-A receptor activity (GO:0004890)

Organism: Danio rerio
Source: FishEnrichr library GO Molecular Function 2018
Set type: genes annotated to a Gene Ontology molecular function

Genes (22):
gabra1, gabra2a, gabra3, gabra4, gabra5, gabra6a, gabra6b, gabrb1, gabrb2a, gabrb3, gabrb4, gabrd, gabrg1, gabrg2, gabrp, gabrr1, gabrr2a, gabrr2b, gabrr3a, gabrz, LOC100330554, LOC562831
